# channel regulator activity

Organism: Aspergillus nidulans FGSC A4
Source: Gene Ontology annotations
Aspect: molecular function
Evidence codes: IBA biological aspect of ancestor

Binds to and modulates the activity of a channel. A channel catalyzes energy-independent facilitated diffusion, mediated by passage of a solute through a transmembrane aqueous pore or channel.

Genes annotated directly (1):
- ANIA_08842 (protein mid1): enables, IBA

Identifier: GO:0016247
Parent terms: is a transporter regulator activity
